hypomyelinating leukodystrophy 10
Rattus norvegicus, Alliance of Genome Resources disease annotations

A hypomyelinating leukodystrophy characterized by autosomal recessive inheritance of progressive postnatal microcephaly, severely delayed psychomotor development and hypomyelination that has material basis in homozygous mutation in the PYCR2 gene on chromosome 1q42.

Identifier: DOID:0060788
Synonyms: HLD10
Parent terms: is a autosomal recessive disease; is a hypomyelinating leukodystrophy
Evidence codes: IEA electronic annotation

Associated genes (1):
- Pycr2 (pyrroline-5-carboxylate reductase 2): implicated via orthology, IEA based on PYCR2 (Hsa)
